GO term: dipeptidase activity
Species: Dictyostelium discoideum
Database: Gene Ontology annotations
Description: Catalysis of the hydrolysis of a dipeptide.
Identifier: GO:0016805
Parent terms: is a exopeptidase activity
Child terms with annotated genes: metallodipeptidase activity (1); proline dipeptidase activity (1)
Aspect: molecular function
Evidence codes: IBA biological aspect of ancestor; IEA electronic annotation

Genes annotated directly (2):
- DDB_G0280767 (hypothetical protein): enables, IBA
- DDB_G0282095 (beta-lactamase family protein): enables, IEA

Further genes annotated to more specific terms (2):
DDB_G0285823, pepD
